Disease: INTELLECTUAL DEVELOPMENTAL DISORDER WITH GASTROINTESTINAL DIFFICULTIES AND HIGH PAIN THRESHOLD
Species: Rattus norvegicus
Database: Rat Genome Database disease ontology annotations
Description: An autosomal dominant syndromic neurodevelopmental disorder characterized by delayed psychomotor development, intellectual disability with speech delay, and behavioral abnormalities. Most patients have variable additional features, including feeding and gastrointestinal difficulties, high pain threshold and/or hypersensitivity to sound, and dysmorphic features, including mild facial abnormalities, strabismus, and small hands and feet. (OMIM)
Identifier: DOID:9004839
Synonyms: IDDGIP; Jansen-de Vries syndrome; JDVS
Parent terms: is a intellectual disability; is a gastrointestinal system disease; is a Pain; is a Congenital Pain Insensitivity; is a Psychomotor Disorders
Evidence codes: ISO sequence orthology

Genes annotated directly (1):
- Ppm1d (protein phosphatase, Mg2+/Mn2+ dependent, 1D): ISO from OMIM; ISO from ClinVar PMID:17932621
